# abnormality of the mitral valve

Organism: Homo sapiens
Source: Harmonizome dataset HPO Gene-Disease Associations
Set type: phenotype
Association: gene-phenotype associations by mapping disease genes to disease phenotypes
Measurement: association by data aggregation

An abnormality of the mitral valve. (Human Phenotype Ontology, HP_0001633)

Genes (86):
- ABCC6 (ATP binding cassette subfamily C member 6)
- ADAMTS10 (ADAM metallopeptidase with thrombospondin type 1 motif 10)
- ADAMTSL2 (ADAMTS like 2)
- AGA (aspartylglucosaminidase)
- AIP (AHR interacting HSP90 co-chaperone)
- AKT3 (AKT serine/threonine kinase 3)
- ANK1 (ankyrin 1)
- ANKRD11 (ankyrin repeat domain 11)
- B3GALT6 (beta-1,3-galactosyltransferase 6)
- B3GAT3 (beta-1,3-glucuronyltransferase 3)
- BAZ1B (bromodomain adjacent to zinc finger domain 1B)
- BCOR (BCL6 corepressor)
- BRAF (B-Raf proto-oncogene, serine/threonine kinase)
- C4A (complement C4A (Chido/Rodgers blood group))
- CBL (Cbl proto-oncogene)
- CBS (cystathionine beta-synthase)
- CCDC22 (CCC complex scaffolding subunit CCDC22)
- CCND2 (cyclin D2)
- CCNQ (cyclin Q)
- CHST3 (carbohydrate sulfotransferase 3)
- CLIP2 (CAP-Gly domain containing linker protein 2)
- COL1A1 (collagen type I alpha 1 chain)
- COL1A2 (collagen type I alpha 2 chain)
- COL2A1 (collagen type II alpha 1 chain)
- COL3A1 (collagen type III alpha 1 chain)
- COL5A1 (collagen type V alpha 1 chain)
- COL5A2 (collagen type V alpha 2 chain)
- COX7B (cytochrome c oxidase subunit 7B)
- CRYAB (crystallin alpha B)
- DTNA (dystrobrevin alpha)
- ELN (elastin)
- FBLN5 (fibulin 5)
- FBN1 (fibrillin 1)
- FBN2 (fibrillin 2)
- FLNA (filamin A)
- FMR1 (fragile X messenger ribonucleoprotein 1)
- G6PC3 (glucose-6-phosphatase catalytic subunit 3)
- GBA1 (glucosylceramidase beta 1)
- GJA1 (gap junction protein alpha 1)
- GLA (galactosidase alpha)
- GTF2I (general transcription factor IIi)
- GTF2IRD1 (GTF2I repeat domain containing 1)
- HCCS (holocytochrome c synthase)
- HGD (homogentisate 1,2-dioxygenase)
- HLA-B (major histocompatibility complex, class I, B)
- HRAS (HRas proto-oncogene, GTPase)
- IDUA (alpha-L-iduronidase)
- IL10 (interleukin 10)
- IL12RB2 (interleukin 12 receptor subunit beta 2)
- IL23R (interleukin 23 receptor)
- IRX5 (iroquois homeobox 5)
- KRAS (KRas proto-oncogene, GTPase)
- LIMK1 (LIM domain kinase 1)
- LMNA (lamin A/C)
- LTBP2 (latent transforming growth factor beta binding protein 2)
- MEFV (MEFV innate immunity regulator, pyrin)
- NKX2-5 (NK2 homeobox 5)
- NOD2 (nucleotide binding oligomerization domain containing 2)
- NOTCH2 (notch receptor 2)
- PDSS1 (decaprenyl diphosphate synthase subunit 1)
- PIK3R2 (phosphoinositide-3-kinase regulatory subunit 2)
- PLOD1 (procollagen-lysine,2-oxoglutarate 5-dioxygenase 1)
- POLG (DNA polymerase gamma, catalytic subunit)
- PRDM16 (PR/SET domain 16)
- PRDM5 (PR/SET domain 5)
- PRKAR1A (protein kinase cAMP-dependent type I regulatory subunit alpha)
- PTPN11 (protein tyrosine phosphatase non-receptor type 11)
- RAF1 (Raf-1 proto-oncogene, serine/threonine kinase)
- RFC2 (replication factor C subunit 2)
- RPS6KA3 (ribosomal protein S6 kinase A3)
- SH3PXD2B (SH3 and PX domains 2B)
- SKI (SKI proto-oncogene)
- SLC29A3 (solute carrier family 29 member 3)
- SMAD3 (SMAD family member 3)
- SMAD4 (SMAD family member 4)
- STAT4 (signal transducer and activator of transcription 4)
- TBL2 (transducin beta like 2)
- TGFB2 (transforming growth factor beta 2)
- TGFBR1 (transforming growth factor beta receptor 1)
- TGFBR2 (transforming growth factor beta receptor 2)
- TLR4 (toll like receptor 4)
- TNXB (tenascin XB)
- VPS13B (vacuolar protein sorting 13 homolog B)
- VWF (von Willebrand factor)
- WASHC5 (WASH complex subunit 5)
- ZNF469 (zinc finger protein 469)

Link: http://compbio.charite.de/hpoweb/showterm?id=HP:0001633
